GO term: NEDD8 conjugating enzyme activity
Species: Xenopus laevis
Database: Gene Ontology annotations
Description: Isoenergetic transfer of NEDD8 from one protein to another via the reaction X-NEDD8 + Y = Y-NEDD8 + X, where both the X-NEDD8 and Y-NEDD8 linkages are thioester bonds between the C-terminal amino acid of NEDD8 and a sulfhydryl side group of a cysteine residue.
Identifier: GO:0061654
Parent terms: is a NEDD8 transferase activity; is a ubiquitin-like protein conjugating enzyme activity
Aspect: molecular function
Evidence codes: IEA electronic annotation; ISS sequence or structural similarity

Genes annotated directly (4):
- ube2f.L (ubiquitin conjugating enzyme E2F (putative) L homeolog): enables, IEA
- ube2f.S (ubiquitin conjugating enzyme E2F (putative) S homeolog): enables, IEA; ISS
- ube2m.S (ubiquitin conjugating enzyme E2M S homeolog): enables, IEA
- ube2m.L (ubiquitin conjugating enzyme E2M L homeolog): enables, IEA
